Gene set: Niu Shi Huovsbuhuo Dec17
Species: Homo sapiens
Database: Enrichr library Enrichr Users Contributed Lists 2020
Set type: gene lists contributed by users
Resource: https://maayanlab.cloud/Enrichr

Genes (549):
CYP46A1, SNX21, CEP126, MMP28, BRIP1, SPAG6, CDCA8, POLQ, LGR4, ECT2, UBE2T, LTBP2, CENPE, RSAD2, CD40LG, NGFR, GINS1, MACROD2, GINS2, ADAM19, GPSM2, EXO1, CEP55, PSG6, HERC6,
FGD2, GPC3, ADAMTS1, GCNT2, CYTH3, NPDC1, HLA-DRA, IFI27L2, CDH2, CCNB2, CENPN, TRAFD1, SPRED3, CDHR3, COL28A1, ZNF665, FAM178B, NEXN, MTHFD2, TYMS, EPHB2, MEGF6, AK5, IFI44L, APOL2,
PATL2, PARPBP, SPRY1, SPC24, APOBEC3H, BIRC3, MMP23B, TPX2, CCL18, STAT2, ZNF347, DACT1, BCL2L11, NOD2, KIF4B, TLE1, HYI, DLGAP5, FKBP5, RPP25, PIM1, MXRA8, IRAK2, SMIM10L2B, PLSCR1,
CDC45, TRIM7, PRR11, DEPDC1B, MT1X, MYL6B, LAP3, PCK2, PSG7, COL6A1, FSBP, RBM24, PHLDA3, EGFL7, MKI67, DHCR24, TRAT1, BCL2L14, RUFY4, ZFP28, EZH2, XAF1, FGF9, VEGFA, ZBP1,
SESN1, ZBTB16, RBFOX2, USP43, MCM6, PKDCC, SYNPO2, DYNC2H1, PRDM5, TMEM255B, MCOLN3, CEACAM7, S100A11, ZNF618, STAP1, IDS, PLEKHA7, ZNF469, SPC25, BST2, SORBS2, GBP3, LAMP3, NUSAP1, HOXB9,
KIT, SCRN1, UBE2L6, GBP1, ISG15, CISH, KIF4A, CSRNP1, ADAMTS10, SMIM10, TTK, CNTNAP1, ERICH3, PBK, NUGGC, CMC1, COL13A1, SERPINE2, TMEM255A, GAS1, MYB, ZNF532, CENPW, IFITM1, SP140,
KLHL13, PCBP3, AFF2, PDCD1LG2, MAP1A, CDCA2, WNT2B, USP18, SRR, SQLE, PRDM16, DEPDC1, TGFA, C1GALT1C1, RASGRP3, FBXO6, DDX60, LGALS9B, SPTLC2, SPSB1, IFIT1B, APOBEC3G, P3H3, CNR2, TTC28,
PARVA, LINGO4, IDH2, DNMT3B, CD38, CENPM, ACOT7, FBXL8, GPRC5B, CHRNE, SPRED1, EDA2R, MCM4, GBP2, RGS2, PKMYT1, TEAD3, EML5, CXXC4, HDX, CNP, TMEM86A, ORC1, PTTG3P, OAS1,
RAVER2, PRICKLE2, KRT73, PLS1, CEACAM1, CMPK2, CLDN5, UGT3A1, CDCA5, IFI27L1, KIF18A, METTL24, TUBB6, AURKA, TFDP1, LAG3, SLC40A1, GRAMD1B, CIMAP1B, TRANK1, DDIT4L, CCNE2, TYMP, LTBP1, EPSTI1,
STAC2, TUBB2B, SESTD1, ERN1, MELK, DTL, COL5A3, ASF1B, CEACAM6, RTP4, KIF14, GNAL, IFITM2, COL5A1, PELI2, SOCS2, KNL1, PDGFB, SERHL2, PRSS22, LGALS9C, ZNF880, PLCB1, SP100, APOL1,
FEN1, VANGL1, MED12L, NOXA1, PTMS, MAD2L1, CARMIL3, ARAP3, MT2A, EPPK1, SSBP2, IFIT1, CDYL2, CEACAM5, MAPK11, VSIG10L, NEIL1, SEMA6C, SCART1, APOBEC3B, KIF5C, TICRR, POC1A, TMEM170B, UGT3A2,
USP53, E2F8, VIPR2, B4GALT5, JUP, BIRC7, KLHL32, PYHIN1, REC8, SOX4, PAQR4, SLC29A1, ASPM, PGAP1, AASS, SLC27A2, LDLRAD2, KRT72, PLXNB1, OTOF, PBX1, IRF4, DAPP1, GMPR, APOBEC3F,
TRIP13, FANCI, FLT4, TFDP3, IFITM3, FKBP10, CD70, JAK2, RASSF4, ZBTB32, SGCD, MPPED2, SMTN, PTTG2, SPECC1, GRM2, MID2, UACA, LMNB1, STAT1, KLRB1, CLSPN, IFIT3, ZNRF1, RAD51,
TOP2A, TMEM178B, TPBG, E2F1, MCM2, LGALS3BP, PCDH1, LY6E, PCNA, LTK, PSG4, GTSE1, CMTM4, NR1D1, LPAR3, KLHDC7B, GLB1L3, PSG9, PLA2G4C, IFI35, TLN2, SLC1A5, GMNN, PARP9, EIF2AK2,
RAD54L, ASPH, B3GALT2, DLG2, UHRF1, TRDV1, DIAPH3, SCN1B, PSG8, PIANP, SMAD1, IL23R, PSD3, SP140L, PEG13, IFI44, OAS2, BRCA1, E2F2, CDKN2A, CYSTM1, KIF20A, PTTG1, HTRA1, MX1,
APBA1, KIF23, CCL3L1, PUDP, CASP7, OAS3, DOCK7, SLC44A3, IRF7, MX2, SLC16A11, RRM2, KIF15, ITSN1, STIL, TMEM117, AIM2, PRSS35, OASL, SHC2, UBE2C, DTX3L, RBM20, PDZD2, NCAPH,
TRIM17, CCNA2, FABP5P3, PSG1, CDT1, KIF11, CENPA, TPM2, ANXA5, SPRED2, CDC20, ESPL1, APOBEC3D, EMP1, KIFC1, MCM10, MCOLN2, BUB1B, ITPRIPL2, ESCO2, WNT7A, NAP1L3, TBC1D30, SETD7, CEND1,
FHL3, BRCA2, TMEM213, CCL3L3, KPNA2, OVGP1, FOXM1, IL1R1, CENPV, EBF4, HMGB3, TRDV2, CDC25A, MOCS1, COL6A3, ZWINT, MSC, NFIX, CCL3, CASKIN2, NRCAM, FAR2, AFMID, USP41P, RHOU,
SHCBP1, DKK2, CXCR3, ZNF385C, LMTK1, KIF2C, CDKN3, CDH23, RMI2, BIRC5, SAPCD2, CHDH, HJURP, EVC, MTHFD1L, CDCA7, TRPC1, DEPDC7, MYBL2, SHANK1, PLK1, NCAPG, PTPN13, RAI14, SKA3,
CKS2, CEBPD, THRA, CGREF1, SERHL, MFAP3L, FEZ1, SCD, IRS2, PLK4, CD24, AURKB, TRAV29DV5, NDC80, NEIL3, IFIH1, FAM43A, HEY2, CKAP2L, NEK2, TNFSF10, CYP2E1, TLR5, GPR155, E2F7,
COL4A3, WWC2, ZFYVE9, PSG3, MUC1, PFN2, HELZ2, PRC1, PLK2, IRGM, PDE4B, PSAT1, ANLN, IFIT2, INTS7, HMMR, STRADB, HLF, ZNF683, MNDA, VLDLR, FABP5, SOWAHC, FBXO39, SCO2,
PER3, ZNF462, SLC4A10, RAD51AP1, SLC22A15, KANK3, IFI27, SAMD9L, CCNB1, ETNK2, KIF18B, TK1, LGALS9, COLQ, CENPF, BUB1, CHEK1, ZNF160, RORC, CDK1, SPATS2L, SMIM10L2A, QPRT, CDC6
